# mitotic sister chromatid biorientation

Organism: Bos taurus
Source: Gene Ontology annotations
Aspect: biological process
Evidence codes: IEA electronic annotation; ISS sequence or structural similarity

The mitotic cell cycle process in which sister chromatids establish stable, end-on attachments to the plus ends of microtubules emanating from opposite spindle poles, oriented such that separation can proceed. This is the final step in metaphase plate congression.

Genes annotated directly (1):
- AURKB (aurora kinase B): involved in, IEA; ISS

Identifier: GO:1990758
Parent terms: is a sister chromatid biorientation; is a attachment of mitotic spindle microtubules to kinetochore
